Organism: Candida parapsilosis CDC317
Source: Gene Ontology annotations
Aspect: biological process
Evidence codes: IEA electronic annotation

Genes annotated directly (2):
- RPF2 (rRNA-binding ribosome biosynthesis protein): acts upstream of or within, IEA
- CPAR2_103960 (uncharacterized protein): acts upstream of or within, IEA

Further genes annotated to more specific terms (2):
MRT4, CPAR2_107470

GO term: ribosomal large subunit biogenesis
A cellular process that results in the biosynthesis of constituent macromolecules, assembly, and arrangement of constituent parts of a large ribosomal subunit; includes transport to the sites of protein synthesis.
Identifier: GO:0042273
Synonyms: ribosomal large subunit biogenesis and assembly
Parent terms: is a ribonucleoprotein complex biogenesis; part of ribosome biogenesis
Child terms with annotated genes: ribosomal large subunit assembly (1); maturation of LSU-rRNA (2)
